Organism: Homo sapiens
Source: DisGeNET, curated associations
Class: Pathologic Function

Associated genes (8):
- CACNA1C (calcium voltage-gated channel subunit alpha1 C): score 0.41; GENOMICS_ENGLAND; 1 papers
- DSP (desmoplakin): score 0.40; CTD; 1 papers
- LMNA (lamin A/C): score 0.40; CTD; 1 papers
- TMEM43 (transmembrane protein 43): score 0.40; CTD; 1 papers
- NKX2-5 (NK2 homeobox 5): score 0.30; GENOMICS_ENGLAND; 0 papers
- MYBPC3 (myosin binding protein C3): score 0.30; CTD; 1 papers
- TNNT2 (troponin T2, cardiac type): score 0.30; CTD; 1 papers
- PPP1R13L (protein phosphatase 1 regulatory subunit 13 like): score 0.30; GENOMICS_ENGLAND; 3 papers

Disease: Sudden Cardiac Death
UMLS: C0085298
